GO term: hematopoietic progenitor cell differentiation
Species: Gallus gallus
Database: Gene Ontology annotations
Description: The process in which precursor cell type acquires the specialized features of a hematopoietic progenitor cell, a class of cell types including myeloid progenitor cells and lymphoid progenitor cells.
Identifier: GO:0002244
Synonyms: haematopoietic progenitor cell differentiation; haemopoietic progenitor cell differentiation; hemopoietic progenitor cell differentiation
Parent terms: is a cell differentiation; part of hemopoiesis
Child terms with annotated genes: lymphoid progenitor cell differentiation (4); hematopoietic stem cell differentiation (4)
Aspect: biological process
Evidence codes: IBA biological aspect of ancestor; IEA electronic annotation; ISS sequence or structural similarity

Genes annotated directly (5):
- ARMC6 (armadillo repeat containing 6): involved in, IBA
- INHBA (inhibin beta A subunit): involved in, IEA; ISS
- KIT (KIT proto-oncogene, receptor tyrosine kinase): involved in, IBA
- SBDS (SBDS ribosome maturation factor): involved in, ISS; IEA
- TNFRSF13B (TNF receptor superfamily member 13B): involved in, IBA

Genes annotated directly: involved in, IEA (7):
ATF2, BLOC1S2, BMP4, FST, MIXL1, PTPRC, SFRP1

Further genes annotated to more specific terms (6):
UFL1, MLLT3, SHH, LMBR1L, LY6E, A0A8V0XY91
